Organism: Drosophila melanogaster
Source: Gene Ontology annotations
Aspect: molecular function
Evidence codes: IDA direct assay

Genes annotated directly (2):
- Fuca (alpha-L-fucosidase): enables, IDA PMID:21708168
- lectin-24Db (lectin-24Db): enables, IDA PMID:11960993

GO term: fucose binding
Binding to fucose, the pentose 6-deoxygalactose.
Identifier: GO:0042806
Parent terms: is a monosaccharide binding
